Organism: Mus musculus
Source: miEAA, miRWalk GO mature

microRNAs (5):
- mmu-miR-124-3p
- mmu-miR-149-5p
- mmu-miR-24-3p
- mmu-miR-301b-3p
- mmu-miR-425-5p

microRNA set: GO0008593 regulation of notch signaling pathway
